TG(18:1(11Z)/22:1(13Z)/22:1(13Z))
Homo sapiens, Harmonizome dataset HMDB Metabolites of Enzymes

Link: http://www.hmdb.ca/metabolites/HMDB49349
Set type: metabolite
Association: protein-metabolite associations by manual literature curation
Measurement: association by literature curation

Genes (34):
APOA1, APOA4, APOA5, APOB, APOC3, APOE, CD36, CEL, CES1, CETP, CPT1A, CPT1B, CPT2, DGAT1, DGAT2, LIPA, LIPC, LIPE, LIPF, LIPG, LPL, MGLL, MOGAT1, MOGAT2, MOGAT3,
MTTP, P4HB, PLB1, PNLIP, PNLIPRP1, PNLIPRP2, PNPLA3, PNPLA4, SLC27A1
